Organism: Homo sapiens
Source: Enrichr library Jensen COMPARTMENTS
Set type: proteins located in a subcellular compartment
Resource: http://compartments.jensenlab.org/

Genes (25):
RPGRIP1L, CEP131, TTBK2, TMEM216, CPLANE1, TMEM107, TMEM17, TMEM237, BBS9, TMEM67, CEP290, B9D1, UNC119B, PCM1, B9D2, TMEM231, BBS4, CC2D2A, MACIR, TCTN2, AHI1, CCSAP, MKS1, TCTN1, IFT54

Set: Ciliary transition zone
